# SETBP1 (SET binding protein 1)

Organism: Homo sapiens
Source: ChEA3 tissue library, prostate
Content: genes co-expressed with the factor in samples of this tissue

Co-expressed genes (300):
SYNE1, TNS1, PPP1R12B, SMG6, HIC1, PIEZO2, TNRC6C, NHSL2, CACNA1C, NFASC, SORBS1, CGNL1, TNRC6B, STARD9, PCSK7, ARID1B, SYNPO2, COL4A3, CREBBP, LDLRAD4, CRISPLD2, KANSL1, COL4A4, LPP, MEIS1,
TNRC6A, CHD9, CFLAR, SPDYE16, REV3L, MRTFB, PBX1, ACACB, CSPG4P12, RORA, ZNF483, C2CD3, PHLDB1, DMD, RP11-274B21.1, PREX2, GPRASP1, MYOCD, MACF1, CIITA, TRANK1, TCF4, VPS53, NPIPB4, ZNF423,
ITGA1, UBAP1L, ENOSF1, POLR2J3, MYO1F, SLC8A1, MECP2, GTF2IRD2, SVIL, AKAP13, ZZEF1, LRRC37A3, KMT2D, TACC2, ZNF609, ZBTB20, SMG1P1, KMT2A, ZNF532, VPS13D, BOC, ATXN1, EVC, ZNF814, RP11-188C12.2,
COL14A1, LRCH3, CARINH, MYO9A, ZNF445, SMAD2, MAML2, HERC1, FAT4, TSHZ2, HECTD4, AOPEP, LRP1, AKNA, SNED1, BNC2, MBD5, RREB1, MPDZ, ACOT11, SHROOM4, MLYCD, ABCA8, MAP1A, ACAP1,
BLTP1, PGR, DNHD1, BPTF, CLEC16A, MYO15B, TTLL3, NFIA, RUNX1T1, PLEKHA5, CSRP1, WTIP, ZEB2, NPIPB5, TRIM56, LRRC37A2, FRMD4A, BAZ2B, TPM1, PIGL, PDE5A, ASH1L, PEAK1, FBXL20, SLC2A3,
AP000347.2, PER2, SORBS2, RP11-124L9.2, VSTM4, AL136097.1, SLC27A1, TACC1, ANKRD44, DIP2C-AS1, PARD3B, PLEKHM1P1, AC073333.1, ATXN2, CATSPER2, GTF2IRD2B, ARL17B, AC009060.1, CRY2, EZH1, ZNF333, NKD1, TSSC2, EP300, HOOK3,
MYLK, KDM5D, IRAG1, MDM4, FARP1, SRRM2, RBMS3, IGF1, NR4A1, ZBTB16, AC010970.2, ABCA6, SMG1, ELN, SMG1P3, GOLGA8N, EP400, PTGIS, RBPMS, ERC1, MCF2L, MIDEAS, ATXN3, MLLT6, ZNF331,
CLK3, FMNL3, FAM120B, GARRE1, CLMN, METTL21A, HIF3A, C15orf40, BCAS3, YLPM1, N4BP2L2, EFCAB12, SMG1P7, ZNF875, AGO3, MAGI2, RP11-452D2.2, SSBP2, FBN1, CHD2, SYTL4, TPCN2, ACSF3, ZNF354B, DAAM2,
SZT2, RNF213, NKTR, KIAA1755, UTRN, KMT2C, DDX17, CHST12, NUTM2D, AFF1, ANKRD36, PARVA, DACH1, ZNF417, RILPL2, MPV17L, LDB3, PHC3, HDAC4, TMEM106A, FAM241A, LARGE1, CCDC125, KALRN, INSR,
RP11-216M21.1, ECHDC2, TET2, ZFP36, NCOR1, ZNF587, PHYKPL, CPED1, CRACR2A, IQCN, AASS, FILIP1L, LTBP3, IRGQ, STAG3, WFDC1, ADRA1A, SSC5D, PALLD, MYO18A, INO80D, HERC2P9, DNAH1, NRIP2, RP11-10O17.1,
ITIH5, MYH11, HLA-DQA1, CARD8, EGR1, AHI1, ZNF841, AHNAK, SHPRH, SMARCA2, KLF2, RUFY3, ATF7IP, CHD6, NOPCHAP1, DACT1, NPHP3, RP11-9J18.1, NRDE2, SYNE2, ITGA11, GSDMB, CEP112, TVP23C, NLRC3,
ZNF506, ITPR1, WDR27, TCF7, SBF2, NUMA1, MAGI1, NUTM2G, SCN7A, HELB, KATNIP, NUTM2B, ZNF562, NBPF9, COL27A1, L3MBTL1, ABCA5, NFIC, EP400P1, SPATA31G1, VPS13C, PTCH1, GOLGA2P5, EGR3, SECISBP2
